Organism: Homo sapiens
Source: miEAA, NPInter mature

microRNAs (173):
hsa-miR-1-3p, hsa-miR-103a-2-5p, hsa-miR-105-3p, hsa-miR-106a-3p, hsa-miR-106b-3p, hsa-miR-107, hsa-miR-10b-3p, hsa-miR-1179, hsa-miR-1185-5p, hsa-miR-122-3p, hsa-miR-1233-3p, hsa-miR-1271-5p, hsa-miR-1286, hsa-miR-129-2-3p, hsa-miR-1299, hsa-miR-1301-3p, hsa-miR-1304-5p, hsa-miR-130a-3p, hsa-miR-130b-3p, hsa-miR-132-3p, hsa-miR-1322, hsa-miR-1323, hsa-miR-1324, hsa-miR-143-3p, hsa-miR-1468-5p,
hsa-miR-146a-3p, hsa-miR-146b-3p, hsa-miR-148a-3p, hsa-miR-148b-3p, hsa-miR-152-3p, hsa-miR-155-3p, hsa-miR-15a-3p, hsa-miR-15b-3p, hsa-miR-16-1-3p, hsa-miR-181a-3p, hsa-miR-181b-5p, hsa-miR-181c-3p, hsa-miR-181d-5p, hsa-miR-183-3p, hsa-miR-188-3p, hsa-miR-192-3p, hsa-miR-195-3p, hsa-miR-196b-3p, hsa-miR-197-3p, hsa-miR-199a-3p, hsa-miR-199b-3p, hsa-miR-19a-3p, hsa-miR-19b-1-5p, hsa-miR-19b-2-5p, hsa-miR-202-3p,
hsa-miR-2052, hsa-miR-2054, hsa-miR-206, hsa-miR-20a-3p, hsa-miR-20b-3p, hsa-miR-2114-3p, hsa-miR-2115-3p, hsa-miR-2116-3p, hsa-miR-212-3p, hsa-miR-222-3p, hsa-miR-223-3p, hsa-miR-224-3p, hsa-miR-2277-3p, hsa-miR-297, hsa-miR-298, hsa-miR-29a-3p, hsa-miR-29b-2-5p, hsa-miR-301a-3p, hsa-miR-301b-3p, hsa-miR-302a-3p, hsa-miR-302f, hsa-miR-30a-3p, hsa-miR-30d-3p, hsa-miR-30e-3p, hsa-miR-3119,
hsa-miR-3126-3p, hsa-miR-3140-3p, hsa-miR-3149, hsa-miR-3163, hsa-miR-3166, hsa-miR-3171, hsa-miR-3174, hsa-miR-3182, hsa-miR-3188, hsa-miR-323a-3p, hsa-miR-329-3p, hsa-miR-330-3p, hsa-miR-331-3p, hsa-miR-335-3p, hsa-miR-337-3p, hsa-miR-339-3p, hsa-miR-362-3p, hsa-miR-3666, hsa-miR-369-3p, hsa-miR-376c-3p, hsa-miR-377-3p, hsa-miR-410-3p, hsa-miR-412-3p, hsa-miR-424-3p, hsa-miR-4262,
hsa-miR-4266, hsa-miR-4270, hsa-miR-4282, hsa-miR-4293, hsa-miR-4295, hsa-miR-4302, hsa-miR-4305, hsa-miR-4310, hsa-miR-4316, hsa-miR-4325, hsa-miR-454-3p, hsa-miR-455-3p, hsa-miR-485-3p, hsa-miR-486-3p, hsa-miR-487b-3p, hsa-miR-488-3p, hsa-miR-490-3p, hsa-miR-491-3p, hsa-miR-492, hsa-miR-493-3p, hsa-miR-495-3p, hsa-miR-496, hsa-miR-497-3p, hsa-miR-508-3p, hsa-miR-517-5p,
hsa-miR-517c-3p, hsa-miR-518c-3p, hsa-miR-519a-3p, hsa-miR-519b-3p, hsa-miR-519c-3p, hsa-miR-522-3p, hsa-miR-544b, hsa-miR-545-3p, hsa-miR-548d-3p, hsa-miR-548m, hsa-miR-548o-3p, hsa-miR-548p, hsa-miR-556-3p, hsa-miR-557, hsa-miR-561-3p, hsa-miR-568, hsa-miR-570-3p, hsa-miR-579-3p, hsa-miR-586, hsa-miR-587, hsa-miR-588, hsa-miR-589-3p, hsa-miR-593-3p, hsa-miR-596, hsa-miR-603,
hsa-miR-605-5p, hsa-miR-613, hsa-miR-617, hsa-miR-628-3p, hsa-miR-631, hsa-miR-641, hsa-miR-643, hsa-miR-647, hsa-miR-649, hsa-miR-650, hsa-miR-655-3p, hsa-miR-675-3p, hsa-miR-6835-3p, hsa-miR-7-1-3p, hsa-miR-7-2-3p, hsa-miR-767-3p, hsa-miR-802, hsa-miR-885-3p, hsa-miR-890, hsa-miR-9-3p, hsa-miR-922, hsa-miR-935, hsa-miR-96-3p

microRNA set: SLC44A1
